Transcription factor: PBX4 (PBX homeobox 4)
Species: Homo sapiens
Database: ChEA3 tissue library, brain
Content: genes co-expressed with the factor in samples of this tissue

Co-expressed genes (300):
MMP27, RP11-552E4.2, HSPE1P22, RP11-464D20.2, NEUROG3, HNRNPA1P27, TPBG, IL17B, EGFL6, ZFP36L1, RCN2, RP11-5N11.1, RPS14, RPL15, MCM7, NDUFAF4P2, RPS10P14, UQCRHP1, RPL3P4, SOST, WNT2B, RP11-507K13.6, RPLP1, RP11-57C19.6, HMGB3P1,
TRAF6P1, GAS1, ACTG1P10, CTD-2036J7.1, ZNF479, AP004290.1, RPL18, EEF1A1, PCMTD1P3, RPL18A, SPTSSA, SACK1C, TMEM147, EI24, FBXO39, ADH5P4, LSM7, RPS5, AC002486.2, RP11-452D2.1, RPL5, RPS15, SLC19A1, PIF1, ATP5MGP2,
RPLP2, ARL2-SNX15, FOXD4L1, TPT1, RP11-362B23.1, NUP62, ERHP2, RP2, ULK4P3, SERF2, RP11-170N16.1, RPLP0, RPS11, TMEM64, BAMBI, OR7E111P, RACK1, NXNP1, MS4A6A, UBA52, SUPT4H1P2, ID1, CLDN1, ATOX1, FAU,
SETP2, TNNI3, LPAR4, RP4-545C24.5, SINHCAFP3, AP000354.2, RP11-169K17.2, RPL37, RPS18, RPL13A, RDH10, FGF23, ATP6V1C2, QARS, LRRC69, RNF212, MALSU1, HOATZ, RPS27P23, RPS16, ZIC5, RPS19, KHDRBS1, RP11-132E11.3, MEST,
SOD1P2, COQ2, HMGN2P26, AC005229.7, NIT1, AC096649.1, TMEM47, C1orf122, CLEC2A, PAFAH2, TDH, RCN1, CTC-425K20.1, NLE1, PFDN2, CCNB1IP1, RFXAP, RPL27, PCBP1, RP11-107C10.1, RPS3, NAP1L1, VCX, H2AX, SNX22,
MSX1, MED10, TTC28, RPSAP48, IMPDH2, ARMCX7P, RPL30, TCIM, RPE65, RPL6P29, ELFN1, RPL37P6, RPL17-C18orf32, RPL10, SPOUT1, WDR87, AQP12A, RP11-876N24.1, RPL7AP69, RP11-157F20.1, DENND1A, UBE2C, SPMIP4, GTSE1, HNRNPD,
GDPGP1, BTG1, RP11-495P10.4, MID1, EIF4A1P1, IGLL1, FANCE, BTBD7, ATAD3C, LMX1A, RPL36A, STAC3, KDELR2, WLS, SUCLA2P1, RP11-278L15.7, C11orf52, CBLN1, TPT1P6, CFAP418, BUD31, EWSR1, RPL6, CFAP68, NPM1P5,
HNRNPA1, RP11-441A11.1, RPL8, ZNF302, MACROH2A2, RPL19, COMMD6, SELENOH, ARL2BPP6, SRIP1, RPL31, NR2F1, CTC-329H14.1, APCDD1, ODC1, RPL10P14, AHCY, WDR46, GGH, RPL7A, DPM1, UNC50, TPX2, AC104843.4, CHCHD1,
MIDN, AC006335.2, RP11-120J4.1, RPSA, SDK2, C12orf57, KB-1042C11.1, SAXO6, PGAP2, GPR32, GLI3, OR4K11P, CDCA4, BOD1, MED30, RPS2, CTC-457E21.5, CTC-559E9.2, CNOT6LP1, CTAGE3P, GOLGA5P1, RPL30P3, KIF2C, RBMX, GNG11,
RPS4X, CADM1, RP11-34P13.15, MTHFD2, RFXANK, ZNF789, RPL11, KIFC1, EIF3F, ARL13B, AC007969.5, ANAPC11, AC008132.14, ROPN1L, AC079834.1, RPS15A, RP11-21C4.4, RP11-216P6.2, RPS13, OTX1, CARD8, SFT2D1, CCDC27, RP11-57A24.2, RPSAP62,
DPYSL4, FSCN2, FBL, RP11-571F15.3, AC007969.4, CTD-2186M15.1, RPS23, RBM17, MFAP2, DNAJC8P1, RPL14, SLC35A2, TGIF2, AC108868.3, RPL23AP7, SSR4, RP3-417G15.1, HIGD2A, RPS12, STMP1, MRPL21, RPS10, FAUP1, FERMT3, RP11-186O14.7,
SERP1, RPL23, POLD2, COLEC12, RPL31P35, DACH1, ZNF847P, SRSF10, SMO, HINT1, RP11-6B19.3, RPL35, RPL12, RMND5B, IGHVII-30-43, CHEK2P4, ASNSP1, HNRNPA1P68, PHPT1, FDFT1, CLEC2D, PGAM1P1, BTF3, NTF4, RPL3
